Organism: Homo sapiens
Source: KEA3, NetworKIN library
Content: substrates predicted by NetworKIN

Predicted substrates (106):
TAB3, STK39, SMAD2, TAB2, SMAD3, SRF, NFATC2, NCF1C, DUSP16, YWHAZ, HBP1, FLNA, JUN, MAP3K1, NEFH, CDC25B, EEA1, HSPB1, DUSP14, MAP2K4, JAK3, MAP2K6, MAP2K1, NFATC3, ATF2,
NEFL, MBP, CTNNA1, GNG2, ELK1, ELK4, MAPK13, HMOX1, RBSN, PLCB3, TSC2, PLA2G4A, TP53, DUSP9, IRAK1, TH, YES1, CCND1, GLI2, EIF4EBP1, DUSP1, MYEF2, ESR1, PTPRR, PGR,
NCOA3, GLYR1, JUNB, MAP3K12, SPAG9, CDC25A, EP300, NCF2, STAT3, PLCB1, FOS, MAPK8IP2, DDIT3, MAPKAPK2, RIPK2, RELA, DUSP6, TRPV1, LCK, IL1R1, PAK2, SLC9A1, PPARGC1A, CARD9, HNF4A,
BCL2, RPS6KA5, HTRA2, RAB5A, STAT1, FHOD1, USF1, CEBPB, STAT4, MAFA, TAB1, RPS6KA4, MKNK2, PRKAR2A, DUSP7, NEFM, GMFB, LYN, MAP2K7, MAPKAPK5, CREBBP, CDC25C, CTNNB1, JAK1, MEF2C,
MKNK1, KRT8, DUSP10, PPARG, MAPK12, SRC

Kinase: MAPK14 (mitogen-activated protein kinase 14)
